# Tumor cells, Breast

Organism: Mus musculus
Source: singleCellBase
Tissue: Breast

Markers, PMID 30042390 (1):
Epcam

Markers, PMID 32117236 (4):
Ccnd1, Epcam, Krt18, Krt7

Subtypes: Breast tumors 4T1
Papers: Targeting stromal remodeling and cancer stem cell plasticity overcomes chemoresistance in triple negative breast cancer | Transcriptomic Features of T Cell-Barren Tumors Are Conserved Across Diverse Tumor Types
